Organism: Homo sapiens
Source: Enrichr library Jensen COMPARTMENTS
Set type: proteins located in a subcellular compartment
Resource: http://compartments.jensenlab.org/

Genes (35):
- KLF4 (KLF transcription factor 4)
- THPO (thrombopoietin)
- CD68 (CD68 molecule)
- CD33 (CD33 molecule)
- GAS2 (growth arrest specific 2)
- CD163 (CD163 molecule)
- GUSB (glucuronidase beta)
- GAS2L3 (growth arrest specific 2 like 3)
- CEBPE (CCAAT enhancer binding protein epsilon)
- ACHE (acetylcholinesterase (Yt blood group))
- SOX2 (SRY-box transcription factor 2)
- PRAM1 (PML-RARA regulated adaptor molecule 1)
- UFD1 (ubiquitin recognition factor in ER associated degradation 1)
- VCP (valosin containing protein)
- ESPL1 (extra spindle pole bodies like 1, separase)
- ANPEP (alanyl aminopeptidase, membrane)
- PTPRC (protein tyrosine phosphatase receptor type C)
- IL13 (interleukin 13)
- RARA (retinoic acid receptor alpha)
- BPI (bactericidal permeability increasing protein)
- AGO2 (argonaute RISC catalytic component 2)
- TNFRSF8 (TNF receptor superfamily member 8)
- VSIR (V-set immunoregulatory receptor)
- POU5F1 (POU class 5 homeobox 1)
- CENPA (centromere protein A)
- RGCC (regulator of cell cycle)
- CCL24 (C-C motif chemokine ligand 24)
- PTTG1 (PTTG1 regulator of sister chromatid separation, securin)
- CCR3 (C-C motif chemokine receptor 3)
- CAMP (cathelicidin antimicrobial peptide)
- TCF4 (transcription factor 4)
- CCL11 (C-C motif chemokine ligand 11)
- CARD11 (caspase recruitment domain family member 11)
- CD69 (CD69 molecule)
- PIGB (phosphatidylinositol glycan anchor biosynthesis class B)

Set: Lobed nucleus
